Organism: Homo sapiens
Source: ChEA3 tissue library, colon
Content: genes co-expressed with the factor in samples of this tissue

Co-expressed genes (300):
PDZRN4, LMO3, PGM5, SORBS1, SMYD1, MYLK, DIXDC1, PPP1R12B, CPXM2, SVIL, FBXO32, KANK2, KCNMA1, PRUNE2, RAB23, ATP1A2, ARHGAP6, CASQ2, MAB21L2, CACNA1C, PDZRN3, TNS1, SLMAP, STON1, HSPB8,
SYNM, ZNF25, PLN, RNF150, CSRP1, REEP1, DES, SCN7A, NECAB1, SPEG, NIBAN1, MSRB3, PEG3, ANGPTL1, CACNA1H, FHL1, NPTX1, SYNPO2, C1QTNF7, EPHA7, MYOM1, TBC1D1, ACTG2, FILIP1, RYR2,
METTL24, MYH11, ATP2B4, MYOCD, PDLIM3, ROR2, DMD, IRAG1, PALLD, FERMT2, ZEB1, EPHA6, FOXP2, SMTN, DSTN, MEIS1, HAND2, NT5DC3, TGFBR3, ASB5, CAB39L, PGR, ACTA2, RBPMS, CHRDL1,
LMOD1, ANK2, KIAA0408, AMOTL1, CACNA2D1, BNC2, CNN1, POPDC1, BAG2, ADCY5, GUCY1B1, ARHGAP10, FYCO1, TAGLN, RAMP1, AC013461.1, TACR2, RAB9B, CFL2, SPARCL1, AOC3, CDON, MAMDC2, CPED1, PPP1R12A,
LPP, FAT4, MORN5, DYNC1I1, PTCHD1, SORBS2, SETBP1, ZCCHC24, GPRASP1, FLNC, SLC8A1, SOBP, TACC1, EML1, DDR2, GUCY1A1, MGP, POPDC2, PTGER3, TMEM35A, MTCL1, DPP6, ARHGEF26, RSPO2, ITGA7,
PRKG1, PRDM6, DPYSL3, ANTXR2, MTURN, PBX1, OLFML2A, PLA2G5, MYL9, LRIG1, ITPR1, C7, PCDH7, THBS4, LONRF2, PDE5A, RNF180, TMOD1, ASB2, ACACB, ZBTB47, JAZF1, DCHS2, DIP2C, CAMK2G,
LRCH2, TCEAL2, CDH19, KLF9, RERG, HCFC2, PRELP, PTGIS, AKT3, ARHGEF25, KCNH2, HIPK3, FXYD6, CLIP4, BCHE, NRXN3, ADGRB3, STARD13, PRICKLE2, COL21A1, ZNF853, NEXMIF, JPH2, ASPN, BOC,
PBX3, PER3, ENOX1, ARMCX1, SCMH1, HAND1, SEMA3C, CCBE1, ANKS1B, PPP3CB, DISP1, JCAD, FLNA, AHNAK2, BTC, PARVA, PPP1R1A, TES, CTNNA3, TLN1, PDK4, SH3BGRL, CCDC69, SMPX, TSPAN2,
GYG1, AC005588.2, ADCYAP1R1, CTSF, TMTC2, NFIA, MICU3, FBXO30, ADH1B, ITGA1, ELOBP3, EPM2A, ITGA9, CYP4A44P, MTND4LP9, PIK3R1, GALNT17, TTLL11, MAPK4, TPM2, SEMA4C, MEIS2, HTR2B, TRIM9, RBPMS2,
LSAMP, AGTR1, F8, ITIH5, DMPK, KCNQ4, CAP2, HDAC4, STARD9, KCNA5, PTBP2, LDB3, RNF217, PLXNB3, PLIN4, NXPH3, CSPG4, AC004076.9, GRIK5, JMY, MITF, SLC25A27, AC002366.3, DZIP1, JAM3,
RASSF8, WWTR1, LAMA2, ABCA1, DPT, NEXN, TNC, PSD, CALD1, MXRA7, SORCS1, RBFOX3, PDE3B, PKD2, LIMS2, PLCD4, KCNMB1, TMEM252, PPP1R14A, PCP4, ADARB1, PARD3B, HMCN2, MAP9, TGFB1I1,
RPL36P19, SAXO6, CHRM2, SAMD4A, CTB-56J15.1, SHISAL1, IP6K3, GNAO1, VCL, CBX7, SYDE2, MBNL1, TPM1, DNAAF9, CLMP, LRFN5, MPDZ, FNBP1, RYR3, SLC8A2, GTF2A1L, ZMYND11, TRBV26OR9-2, RP11-358D17.1, PCDHB15

Transcription factor: HLF (HLF transcription factor, PAR bZIP family member)
